Organism: Caenorhabditis elegans
Source: Alliance of Genome Resources disease annotations
Evidence codes: IEA electronic annotation

Associated genes (6):
- hsp-12.1 (SHSP domain-containing protein): implicated via orthology, IEA based on CRYAB (Hsa), Cryab (Mmu)
- hsp-12.2 (Heat shock protein Hsp-12.2): implicated via orthology, IEA based on CRYAB (Hsa)
- hsp-12.3 (SHSP domain-containing protein): implicated via orthology, IEA based on CRYAB (Hsa)
- hsp-12.6 (SHSP domain-containing protein): implicated via orthology, IEA based on CRYAB (Hsa), Cryab (Mmu)
- hsp-17 (SHSP domain-containing protein): implicated via orthology, IEA based on CRYAB (Hsa), Cryab (Mmu)
- ZK1128.7 (SHSP domain-containing protein): implicated via orthology, IEA based on CRYAB (Hsa), Cryab (Mmu)

Disease: cataract 16 multiple types
A cataract that has material basis in heterozygous or homozygous mutation in the CRYAB gene on chromosome 11q.
Identifier: DOID:0110250
Synonyms: CATARACT, CONGENITAL LAMELLAR; CTRCT16
Parent terms: is a autosomal dominant disease; is a autosomal recessive disease; is a cataract
